microRNA set: Car10
Species: Mus musculus
Database: miEAA, miRTarBase mature

microRNAs (16):
- mmu-miR-101a-3p
- mmu-miR-101b-3p
- mmu-miR-144-3p
- mmu-miR-1897-5p
- mmu-miR-466d-5p
- mmu-miR-466h-5p
- mmu-miR-466i-5p
- mmu-miR-466j
- mmu-miR-466k
- mmu-miR-466l-5p
- mmu-miR-466m-5p
- mmu-miR-466n-5p
- mmu-miR-511-3p
- mmu-miR-669m-5p
- mmu-miR-692
- mmu-miR-802-5p
